Organism: Mus musculus
Source: MSigDB 2026.2.Mm, Mammalian Phenotype Ontology

Members (5):
- Ets1 (Ets proto-oncogene 1, transcription factor)
- Kit (Kit proto-oncogene receptor tyrosine kinase)
- Kitl (kit ligand)
- Snai2 (snail family zinc finger 2)
- Sox10 (SRY (sex determining region Y)-box 10)

Gene list: MP_HEAD_BLAZE
the appearance of a stripe of white fur on the head
Exact source: MP:0000370
